Organism: Homo sapiens
Source: Enrichr library GeDiPNet 2023
Set type: genes associated with a disease
Resource: http://gedipnet.bicnirrh.res.in/

Genes (20):
DLEU1, SRD5A2, WDR11, UNC13A, KLK3, ELOVL6, CLPTM1L, BET1L, CIMAP1A, FGF7, SYN3, PRL, GATA5, BCL11A, HNF1B, FGFR2, TBX3, PITX1-AS1, STARD4-AS1, GCLC

Set: Benign Prostatic Hyperplasia
